Organism: Danio rerio
Source: ZFIN single-gene phenotypes, by affected structure or process
Aspect: zebrafish anatomy

Genes whose perturbation gives this phenotype (43):
- aldh1a2 (aldehyde dehydrogenase 1 family, member A2): (aplastic) aldh1a2<i26/i26> ZDB-PUB-050623-9
- gle1 (GLE1 RNA export mediator): (morphology) gle1<hi4161aTg/hi4161aTg> ZDB-PUB-120227-8
- sec13 (SEC13 homolog, nuclear pore and COPII coat complex component): (cell junction loose) sec13<sq198/sq198> (AB) ZDB-PUB-120529-7; (endoplasmic reticulum dilated) sec13<sq198/sq198> (AB) ZDB-PUB-120529-7; (endoplasmic reticulum distended) sec13<sq198/sq198> (AB) ZDB-PUB-120529-7
- pie: (positional polarity) pie<m497/m497> (AB) ZDB-PUB-970210-28; (degenerate) pie<m497/m497> (AB) ZDB-PUB-970210-28
- nup107 (nucleoporin 107): (nuclear pore decreased amount) nup107<tsu068Gt/tsu068Gt> (AB) ZDB-PUB-120927-15
- unm_m140: (degenerate) unm_m140<m140/m140> (AB) ZDB-PUB-970210-28
- hnf4a (hepatocyte nuclear factor 4, alpha): (decreased amount) hnf4a<rdu14/rdu14>; nc23Tg ZDB-PUB-170408-8; (increased amount) hnf4a<rdu14/rdu14>; nc23Tg ZDB-PUB-170408-8; (decreased amount) hnf4a<rdu15/rdu15>; nc23Tg ZDB-PUB-170408-8; 1 more
- ahctf1 (AT-hook containing transcription factor 1): (decreased thickness) ahctf1<ti262c/ti262c> ZDB-PUB-970210-25; (nuclear pore decreased amount) ahctf1<ti262c/ti262c> ZDB-PUB-081105-5; (decreased thickness) ahctf1<ti262c/ti262c> ZDB-PUB-090406-2; 4 more
- sst2 (somatostatin 2): (positional polarity) sst<m311/m311> (AB) ZDB-PUB-970210-28; (degenerate) sst<m311/m311> (AB) ZDB-PUB-970210-28
- dhrs9 (dehydrogenase/reductase 9): (aplastic) WT + MO2-dhrs9 ZDB-PUB-050623-9
- ascl1a (achaete-scute family bHLH transcription factor 1a): (Notch signaling pathway process quality) ascl1a<t25215/t25215> ZDB-PUB-130207-8; (enteroendocrine cell undifferentiated) ascl1a<t25215/t25215> ZDB-PUB-130207-8; (lacks parts or has fewer parts of type goblet cell) ascl1a<t25215/t25215> ZDB-PUB-130207-8; 1 more
- epg5 (ectopic P-granules 5 autophagy tethering factor): (degenerate) epg5<ia31/ia31> ZDB-PUB-190227-20
- mib1 (MIB E3 ubiquitin protein ligase 1): (has fewer parts of type enterocyte) mib1<ta52b/ta52b> ZDB-PUB-150224-2; (endocytosis decreased occurrence) mib1<ta52b/ta52b> ZDB-PUB-150224-2
- stat3 (signal transducer and activator of transcription 3 (acute-phase response factor)): (lacks parts or has fewer parts of type intervillus pockets) stat3<ia23/ia23> ZDB-PUB-200530-6
- dot1l (DOT1 like histone lysine methyltransferase): (has fewer parts of type epithelial cell) WT + MO1-dot1l + MO4-tp53 ZDB-PUB-101201-12; (has fewer parts of type epithelial cell) WT + MO2-dot1l + MO4-tp53 ZDB-PUB-101201-12
- mllt10 (MLLT10 histone lysine methyltransferase DOT1L cofactor): (has fewer parts of type epithelial cell) WT + MO2-mllt10 + MO4-tp53 ZDB-PUB-101201-12; (has fewer parts of type epithelial cell) WT + MO1-mllt10 + MO4-tp53 ZDB-PUB-101201-12
- celsr1a (cadherin EGF LAG seven-pass G-type receptor 1a): (decreased amount) celsr1a<t31786/t31786> (TU) ZDB-PUB-200128-13; (cell population proliferation decreased process quality) celsr1a<t31786/t31786> (TU) ZDB-PUB-200128-13
- pllp (plasmolipin): (malformed) pllp<pd1116/pd1116> ZDB-PUB-150224-2; (apical plasma membrane increased area) pllp<pd1116/pd1116> ZDB-PUB-150224-2; (epithelial cell decreased height) pllp<pd1116/pd1116> ZDB-PUB-150224-2; 6 more
- dhx15 (DEAH-box helicase 15): (decreased amount) dhx15<zf3775/zf3775> (AB) ZDB-PUB-230213-23; (shape) dhx15<zf3775/zf3775> (AB) ZDB-PUB-230213-23; (decreased thickness) dhx15<zf3775/zf3775> (AB) ZDB-PUB-230213-23; 1 more
- cdx1b (caudal type homeobox 1 b): (morphology) WT + MO2-cdx1b ZDB-PUB-080924-3; (goblet cell absent) WT + MO2-cdx1b ZDB-PUB-080924-3; (enterocyte absent) WT + MO2-cdx1b ZDB-PUB-080924-3
- slc25a37 (solute carrier family 25 member 37): (hyperplastic) slc25a37<b333/+> (AB) ZDB-PUB-140611-5
- pik3c3 (phosphatidylinositol 3-kinase, catalytic subunit type 3): (vesicle decreased amount) pik3c3<zf2160/zf2160>; zf2159Tg ZDB-PUB-180708-1; (microvillus absent) pik3c3<zf2160/zf2160> ZDB-PUB-180708-1; (adherens junction incomplete structure) pik3c3<zf2160/zf2160> ZDB-PUB-180708-1; 9 more
- unm_m750: (degenerate) unm_m750<m750/m750> (AB) ZDB-PUB-970210-28; (positional polarity) unm_m750<m750/m750> (AB) ZDB-PUB-970210-28
- stk11 (serine/threonine kinase 11): (flattened) stk11<hu1960/hu1960> ZDB-PUB-110317-20; (epithelial cell increased amount) WT + MO2-stk11 ZDB-PUB-101011-52; (brush border increased height) WT + MO2-stk11 ZDB-PUB-101011-52; 1 more
- tcf7l2 (transcription factor 7 like 2): (has fewer parts of type epithelial cell) WT + MO3-tcf7l2 + MO4-tp53 ZDB-PUB-101201-12; (flat) tcf7l2<zf55/zf55> ZDB-PUB-070912-3
- rnpc3 (RNA-binding region (RNP1, RRM) containing 3): (decreased thickness) rnpc3<s846/s846> ZDB-PUB-140429-11; (surface feature shape) rnpc3<s846/s846> ZDB-PUB-140429-11
- dact2 (dishevelled binding antagonist of beta catenin 2): (hyperplastic) dact2<yu31/yu31> (AB) ZDB-PUB-200128-11; (cell population proliferation increased occurrence) dact2<yu31/yu31> (AB) ZDB-PUB-200128-11
- dab2 (DAB adaptor protein 2): (morphology) dab2<pd1162/pd1162> ZDB-PUB-190903-3; (decreased length) dab2<pd1162/pd1162> ZDB-PUB-190903-3; (smooth) dab2<pd1162/pd1162> ZDB-PUB-190903-3
- stf: (decreased thickness) stf<tz259/tz259> ZDB-PUB-970210-25
- ddx46 (DEAD-box helicase 46): (decreased thickness) ddx46<ha4/ha4> (AB) ZDB-PUB-120327-7; (decreased thickness) ddx46<hi2137Tg/hi2137Tg> ZDB-PUB-120327-7; (smooth) ddx46<ha4/+>; ddx46<hi2137Tg/+> ZDB-PUB-120327-7; 1 more
- dnmt1 (DNA methyltransferase 1): (gut endothelial cell absent) WT + MO4-dnmt1 ZDB-PUB-061222-14; (undifferentiated) WT + MO4-dnmt1 ZDB-PUB-061222-14
- uhrf1 (ubiquitin-like with PHD and ring finger domains 1): (incomplete structure) uhrf1<b1115/b1115> ZDB-PUB-200515-13
- polr3b (polymerase (RNA) III (DNA directed) polypeptide B): (epithelial cell cuboid) polr3b<m74/m74> (AB) ZDB-PUB-970210-28; (undifferentiated) polr3b<m74/m74> ZDB-PUB-050120-6; (decreased size) WT + MO1-polr3b ZDB-PUB-071210-2; 8 more
- cdipt (CDP-diacylglycerol--inositol 3-phosphatidyltransferase (phosphatidylinositol synthase)): (decreased thickness) cdipt<hi559Tg/hi559Tg> ZDB-PUB-131119-18
- spint2 (serine peptidase inhibitor, Kunitz type, 2): (decreased object quality) spint2<fr49/fr49> (TL) ZDB-PUB-210409-12
- pwp2h (PWP2 small subunit processome component): (decreased thickness) pwp2h<s450/s450>; s854Tg ZDB-PUB-130308-3; (shape) pwp2h<s450/s450>; s854Tg ZDB-PUB-130308-3; (decreased size) pwp2h<s450/s450> ZDB-PUB-130308-3; 1 more
- mapk7 (mitogen-activated protein kinase 7): (zonula adherens immature) mapk7<syu501/syu501> (AB) ZDB-PUB-230601-34; (tight junction immature) mapk7<syu501/syu501> (AB) ZDB-PUB-230601-34; (desmosome decreased distribution) mapk7<syu501/syu501> (AB) ZDB-PUB-230601-34
- nor: (degenerate) nor<m264/m264> (AB) ZDB-PUB-970210-28
- ihha (Indian hedgehog signaling molecule a): (decreased size) ihha<hu2131/hu2131> ZDB-PUB-110921-30
- ezh2 (enhancer of zeste 2 polycomb repressive complex 2 subunit): (morphology) ezh2<ul2/ul2> ZDB-PUB-170910-3
- apc (APC regulator of WNT signaling pathway): (aplastic) apc<hu745/hu745> ZDB-PUB-050623-9
- myh11a (myosin, heavy chain 11a, smooth muscle): (stratified) myh11a<m498/m498>; p306Tg ZDB-PUB-120927-26; (actin-based cell projection increased amount) myh11a<m498/+>; myh11a<p318/+>; p306Tg ZDB-PUB-160220-3; (cystic) myh11a<m498/m498>; p306Tg ZDB-PUB-120927-26; 17 more
- neurod1 (neuronal differentiation 1): (goblet cell increased amount) neurod1<ulg007/ulg007> ZDB-PUB-220315-32; (goblet cell increased amount) neurod1<ulg052/ulg052>; ulg515Tg ZDB-PUB-220315-32

Further genes annotated to more specific terms (27):
amn, asxl1, atp6ap2, axin1, chd8, cse1l, cubn, cyp7a1, gh1, klf6a, ltv1, mttp, myo1b, myo5b, npc1, nr1h4, nr3c1, ptbp1a, rps6ka3a, sbds, slc10a2, tm6sf2b, tpte, ttc7a, unc45a,
vps33b, vps51

Phenotype: intestinal epithelium
Simple columnar epithelium that lines the intestine, sometimes pseudostratified, with absorptive brush-border cells and mucous goblet cells clearly visible.
Identifier: ZFA:0005124
Synonyms: intestine epithelium; villous epithelium
Parent terms: is a anatomical entity; is a simple columnar epithelium; part of gut epithelium; part of intestinal mucosa
Child terms with annotated genes: intestinal villus (12); intestinal bulb epithelium (9); mid intestine epithelium (4); posterior intestine epithelium (7); intervillus pockets (1); enterocyte (18)
